Organism: Homo sapiens
Source: Harmonizome dataset PFOCR Pathway Figure Associations 2023
Set type: pathway

Genes (7):
COQ6, COQ3, COQ7, HP, COQ5, TH, COQ2

Gene list: PMC2475804__F1
The Role of UbiX in Escherichia coli Coenzyme Q Biosynthesis (Pathway Figure Optical Character Recognition, )
Study: PMC2475804
Link: https://pfocr.wikipathways.org/figures/PMC2475804__F1.html
